Gene list: Brown syndrome
Species: Homo sapiens
Database: Enrichr library Rare Diseases AutoRIF Gene Lists
Set type: genes associated with a disease
Resource: https://amp.pharm.mssm.edu/geneshot/

Genes (108):
- RYR3 (ryanodine receptor 3)
- MTOR (mechanistic target of rapamycin kinase)
- PALM (paralemmin)
- PAX6 (paired box 6)
- FAS (Fas cell surface death receptor)
- C5 (complement C5)
- CD4 (CD4 molecule)
- GPR143 (G protein-coupled receptor 143)
- CCL2 (C-C motif chemokine ligand 2)
- APP (amyloid beta precursor protein)
- CIC (capicua transcriptional repressor)
- POLE (DNA polymerase epsilon, catalytic subunit)
- RHO (rhodopsin)
- BAD (BCL2 associated agonist of cell death)
- POMC (proopiomelanocortin)
- FRY (FRY microtubule binding protein)
- COIL (coilin)
- OMG (oligodendrocyte myelin glycoprotein)
- MLH1 (mutL homolog 1)
- SCD (stearoyl-CoA desaturase)
- PHOX2A (paired like homeobox 2A)
- C3 (complement C3)
- CAD (carbamoyl-phosphate synthetase 2, aspartate transcarbamylase, and dihydroorotase)
- FNDC5 (fibronectin type III domain containing 5)
- RYR2 (ryanodine receptor 2)
- KIT (KIT proto-oncogene, receptor tyrosine kinase)
- ITCH (itchy E3 ubiquitin protein ligase)
- SALL4 (spalt like transcription factor 4)
- FRMD7 (FERM domain containing 7)
- C2 (complement C2)
- STAR (steroidogenic acute regulatory protein)
- GRN (granulin precursor)
- MSH2 (mutS homolog 2)
- DNMT3A (DNA methyltransferase 3 alpha)
- CIDEA (cell death inducing DFFA like effector a)
- KIF21A (kinesin family member 21A)
- MAPT (microtubule associated protein tau)
- FUS (FUS DNA/RNA binding protein)
- PTH (parathyroid hormone)
- POLI (DNA polymerase iota)
- VIP (vasoactive intestinal peptide)
- CYP19A1 (cytochrome P450 family 19 subfamily A member 1)
- PPARGC1A (PPARG coactivator 1 alpha)
- AFP (alpha fetoprotein)
- RYR1 (ryanodine receptor 1)
- GPI (glucose-6-phosphate isomerase)
- ROBO3 (roundabout guidance receptor 3)
- EGFR (epidermal growth factor receptor)
- FGF21 (fibroblast growth factor 21)
- NAV1 (neuron navigator 1)
- CIT (citron rho-interacting serine/threonine kinase)
- TWNK (twinkle mtDNA helicase)
- CD68 (CD68 molecule)
- APOE (apolipoprotein E)
- PTPN11 (protein tyrosine phosphatase non-receptor type 11)
- GAN (gigaxonin)
- CASP3 (caspase 3)
- MSC (musculin)
- CHN1 (chimerin 1)
- PRKN (parkin RBR E3 ubiquitin protein ligase)
- MECP2 (methyl-CpG binding protein 2)
- CAV2 (caveolin 2)
- POLG (DNA polymerase gamma, catalytic subunit)
- PRDM16 (PR/SET domain 16)
- TG (thyroglobulin)
- RRM2B (ribonucleotide reductase regulatory TP53 inducible subunit M2B)
- TTPA (alpha tocopherol transfer protein)
- ERG (ETS transcription factor ERG)
- OPA1 (OPA1 mitochondrial dynamin like GTPase)
- SRI (sorcin)
- CBS (cystathionine beta-synthase)
- INS (insulin)
- NF1 (neurofibromin 1)
- NUCLEOLIN (nucleolin multifunctional protein)
- BCR (BCR activator of RhoGEF and GTPase)
- ATM (ATM serine/threonine kinase)
- TNF (tumor necrosis factor)
- SRC (SRC proto-oncogene, non-receptor tyrosine kinase)
- SLC52A3 (solute carrier family 52 member 3)
- SLC52A2 (solute carrier family 52 member 2)
- ABO (ABO, alpha 1-3-N-acetylgalactosaminyltransferase and alpha 1-3-galactosyltransferase)
- HP (haptoglobin)
- HOXA1 (homeobox A1)
- ANG (angiogenin)
- REN (renin)
- MOK (MOK protein kinase)
- FMR1 (fragile X messenger ribonucleoprotein 1)
- TUBB3 (tubulin beta 3 class III)
- BDNF (brain derived neurotrophic factor)
- C6 (complement C6)
- HBA1 (hemoglobin subunit alpha 1)
- KY (kyphoscoliosis peptidase)
- CXCL13 (C-X-C motif chemokine ligand 13)
- PGC (progastricsin)
- ARC (activity regulated cytoskeleton associated protein)
- C9orf72 (C9orf72-SMCR8 complex subunit)
- LMNA (lamin A/C)
- ACADVL (acyl-CoA dehydrogenase very long chain)
- MTM1 (myotubularin 1)
- CACNA1A (calcium voltage-gated channel subunit alpha1 A)
- POLL (DNA polymerase lambda)
- BRCA1 (BRCA1 DNA repair associated)
- TLE5 (TLE family member 5, transcriptional modulator)
- UCP1 (uncoupling protein 1)
- SLC9A6 (solute carrier family 9 member A6)
- CRP (C-reactive protein)
- IL6 (interleukin 6)
- BRCA2 (BRCA2 DNA repair associated)
